Cricetulus griseus: curated Gene Ontology annotations (part 4 of 5)
Source: UniProt-GOA
Evidence codes: EXP inferred from experiment; IDA direct assay; IGI genetic interaction; IMP mutant phenotype; IPI physical interaction; ISS sequence or structural similarity; NAS non-traceable author statement; TAS traceable author statement

positive regulation of neuron apoptotic process (biological process, GO:0043525)
- DDIT3: involved in, ISS

positive regulation of neuron projection development (biological process, GO:0010976)
- FUT9: involved in, ISS

positive regulation of nitric oxide biosynthetic process (biological process, GO:0045429)
- HSP90AA1: involved in, ISS

positive regulation of phosphatidylserine exposure on apoptotic cell surface (biological process, GO:1905782)
- XRCC4: involved in, ISS

positive regulation of phospholipid translocation (biological process, GO:0061092)
- ABCB4: involved in, ISS

positive regulation of phospholipid transport (biological process, GO:2001140)
- ABCB4: involved in, ISS

positive regulation of plasminogen activation (biological process, GO:0010756)
- Clec3b: involved in, ISS

positive regulation of protein localization (biological process, GO:1903829)
- CDH2: involved in, ISS
- VIM: involved in, ISS

positive regulation of protein localization to plasma membrane (biological process, GO:1903078)
- ITGA3: involved in, ISS

positive regulation of protein phosphorylation (biological process, GO:0001934)
- PPIA: involved in, ISS
- RARRES2: involved in, ISS

positive regulation of smooth muscle cell-matrix adhesion (biological process, GO:1905609)
- EFEMP2: involved in, ISS

positive regulation of syncytium formation by plasma membrane fusion (biological process, GO:0060143)
- SDC1: involved in, IMP PMID:21957484

positive regulation of toll-like receptor 9 signaling pathway (biological process, GO:0034165)
- HMGB1: involved in, ISS

positive regulation of transcription by RNA polymerase II (biological process, GO:0045944)
- EGR2: involved in, ISS
- Tfe3: involved in, ISS
- MBTPS2: involved in, IMP (has input UniProtKB:G3I8R9; part of response to endoplasmic reticulum stress) PMID:11163209
- TP53: involved in, ISS
- PPARG: involved in, ISS

positive regulation of translation (biological process, GO:0045727)
- CIRBP: involved in, ISS
- FXR1: involved in, ISS

positive regulation of triglyceride biosynthetic process (biological process, GO:0010867)
- SREBF1: involved in, ISS

positive regulation of tumor necrosis factor production (biological process, GO:0032760)
- LY96: involved in, ISS

positive regulation of type I interferon production (biological process, GO:0032481)
- GAPDH: involved in, ISS

positive regulation of type II interferon production (biological process, GO:0032729)
- Fadd: involved in, ISS

positive regulation of vascular endothelial growth factor production (biological process, GO:0010575)
- BSG: involved in, ISS

post-transcriptional regulation of gene expression (biological process, GO:0010608)
- FXR1: involved in, ISS

post-translational protein targeting to membrane, translocation (biological process, GO:0031204)
- HSPA5: involved in, ISS

pre-miRNA processing (biological process, GO:0031054)
- DICER1: involved in, ISS

presynaptic modulation of chemical synaptic transmission (biological process, GO:0099171)
- HTR1B: involved in, IDA (occurs in serotonergic synapse; occurs in hypothalamus) PMID:10234032; involved in, EXP (occurs in serotonergic synapse; occurs in hypothalamus) PMID:10234032; involved in, IMP (occurs in serotonergic synapse; occurs in hypothalamus) PMID:10234032

primary miRNA processing (biological process, GO:0031053)
- SRRT: involved in, ISS

prolactin secretion (biological process, GO:0070459)
- Vip: involved in, ISS

prolyl-tRNA aminoacylation (biological process, GO:0006433)
- EPRS1: involved in, ISS

proteasome-mediated ubiquitin-dependent protein catabolic process (biological process, GO:0043161)
- DDIT3: involved in, ISS

protein N-linked glycosylation (biological process, GO:0006487)
- FUT9: involved in, ISS
- MGAT5: involved in, IDA PMID:8910328; involved in, ISS

protein O-linked glycosylation (biological process, GO:0006493)
- FUT9: involved in, ISS

protein O-linked glycosylation via mannose (biological process, GO:0035269)
- DPM3: involved in, IMP PMID:16280320

protein adenylylation (biological process, GO:0018117)
- FICD: involved in, IDA PMID:27918543; involved in, IDA PMID:26673894

protein auto-ADP-ribosylation (biological process, GO:0070213)
- PARP1: involved in, ISS

protein complex oligomerization (biological process, GO:0051259)
- SLC9A1: involved in, ISS

protein deadenylylation (biological process, GO:0044602)
- FICD: involved in, IDA PMID:27918543

protein export from nucleus (biological process, GO:0006611)
- EGR2: involved in, ISS

protein folding (biological process, GO:0006457)
- Pdia4 (Protein disulfide-isomerase A4): involved in, ISS
- Ppib: involved in, ISS

protein histidyl modification to diphthamide (biological process, GO:0017183)
- DPH1: involved in, IMP PMID:15637051
- DPH3: involved in, IDA PMID:14527407
- DPH2: involved in, ISS

protein homotetramerization (biological process, GO:0051289)
- TK1 (Thymidine kinase, cytosolic): involved in, ISS

protein import into nucleus (biological process, GO:0006606)
- SCAP: involved in, IMP (happens during cellular response to sterol; has input UniProtKB:P36956; happens during cellular response to sterol; has input UniProtKB:Q12772) PMID:12202038

protein import into peroxisome matrix (biological process, GO:0016558)
- PEX5: involved in, ISS; involved in, IDA PMID:10767287; involved in, IDA PMID:10767286
- Pex26: involved in, IMP PMID:16854980; involved in, IMP PMID:21362118; involved in, ISS
- PEX7: involved in, IDA PMID:10767287; involved in, IDA PMID:11756410; involved in, IDA PMID:10767286
- PEX6: involved in, IMP PMID:21362118

protein import into peroxisome matrix, docking (biological process, GO:0016560)
- Q9QYL1: involved in, ISS

protein import into peroxisome matrix, receptor recycling (biological process, GO:0016562)
- PEX5: involved in, ISS
- PEX2: involved in, ISS
- PEX1: involved in, ISS
- PEX6: involved in, ISS

protein import into peroxisome matrix, substrate release (biological process, GO:0044721)
- PEX5: involved in, ISS

protein localization to microtubule (biological process, GO:0035372)
- Cript: involved in, ISS

protein localization to plasma membrane (biological process, GO:0072659)
- TMED2: involved in, ISS
- BSG: involved in, ISS

protein palmitoylation (biological process, GO:0018345)
- GLUL: involved in, ISS

protein peptidyl-prolyl isomerization (biological process, GO:0000413)
- PPIA: involved in, ISS

protein phosphorylation (biological process, GO:0006468)
- CDK2: involved in, ISS
- PRKACB: involved in, ISS

protein poly-ADP-ribosylation (biological process, GO:0070212)
- PARP1: involved in, ISS

protein processing (biological process, GO:0016485)
- MBTPS1: involved in, ISS

protein stabilization (biological process, GO:0050821)
- LAMP2: involved in, ISS
- LAMP1: involved in, ISS
- GAPDH: involved in, ISS
- CALR: involved in, ISS

protein sumoylation (biological process, GO:0016925)
- SUMO2: involved in, ISS

protein targeting (biological process, GO:0006605)
- LAMP2: involved in, ISS

protein targeting to lysosome involved in chaperone-mediated autophagy (biological process, GO:0061740)
- HSPA8: involved in, ISS
- LAMP2: involved in, ISS

protein targeting to peroxisome (biological process, GO:0006625)
- PEX19: involved in, ISS

protein tetramerization (biological process, GO:0051262)
- PEX5: involved in, ISS

protein to membrane docking (biological process, GO:0022615)
- Pex26: involved in, ISS

protein unfolding (biological process, GO:0043335)
- PEX1: involved in, ISS
- PEX6: involved in, ISS

proteoglycan biosynthetic process (biological process, GO:0030166)
- Bmpr2: involved in, ISS

proteolysis (biological process, GO:0006508)
- MBTPS1: involved in, ISS

proton motive force-driven ATP synthesis (biological process, GO:0015986)
- MT-ATP6: involved in, ISS

proton transmembrane transport (biological process, GO:1902600)
- MT-ATP6: involved in, ISS

purine nucleobase metabolic process (biological process, GO:0006144)
- ADK: involved in, ISS

purine nucleotide biosynthetic process (biological process, GO:0006164)
- HPRT1: involved in, ISS

purine ribonucleoside salvage (biological process, GO:0006166)
- HPRT1: involved in, ISS

putrescine biosynthetic process (biological process, GO:0009446)
- ODC1: involved in, ISS

pyruvate decarboxylation to acetyl-CoA (biological process, GO:0006086)
- DLD: involved in, ISS

rRNA import into mitochondrion (biological process, GO:0035928)
- TST: involved in, ISS

rRNA transport (biological process, GO:0051029)
- TST: involved in, ISS

receptor internalization (biological process, GO:0031623)
- TFRC: involved in, ISS

regulation of DNA-templated transcription (biological process, GO:0006355)
- SRRT: involved in, ISS
- DDIT3: involved in, ISS
- PPARG: involved in, ISS

regulation of IRE1-mediated unfolded protein response (biological process, GO:1903894)
- FICD: involved in, IDA PMID:27918543; involved in, IDA PMID:26673894

regulation of Notch signaling pathway (biological process, GO:0008593)
- SREBF2: involved in, ISS
- POFUT1: involved in, ISS

regulation of T cell mediated immune response to tumor cell (biological process, GO:0002840)
- HMGB1: involved in, ISS

regulation of actin cytoskeleton organization (biological process, GO:0032956)
- Bst2: involved in, ISS
- BAIAP2: involved in, ISS

regulation of alternative mRNA splicing, via spliceosome (biological process, GO:0000381)
- SMU1: involved in, IMP PMID:21519198; involved in, IMP PMID:17105761

regulation of apoptotic process (biological process, GO:0042981)
- HSP90AA1: involved in, ISS

regulation of apoptotic signaling pathway (biological process, GO:2001233)
- PPIA: involved in, ISS

regulation of autophagy (biological process, GO:0010506)
- DDIT3: involved in, ISS

regulation of bile acid biosynthetic process (biological process, GO:0070857)
- CYP7A1: involved in, ISS

regulation of cell shape (biological process, GO:0008360)
- BAIAP2: involved in, ISS

regulation of chromosome segregation (biological process, GO:0051983)
- KIF2C: involved in, ISS

regulation of circadian rhythm (biological process, GO:0042752)
- TOP2A: involved in, ISS
- PPARG: involved in, ISS

regulation of circadian sleep/wake cycle, non-REM sleep (biological process, GO:0045188)
- PARP1: involved in, ISS

regulation of circadian sleep/wake cycle, sleep (biological process, GO:0045187)
- FXR1: involved in, ISS

regulation of collagen fibril organization (biological process, GO:1904026)
- EFEMP2: involved in, ISS

regulation of double-strand break repair via homologous recombination (biological process, GO:0010569)
- RAD51: involved in, ISS

regulation of endothelial cell migration (biological process, GO:0010594)
- GLUL: involved in, ISS

regulation of erythrocyte differentiation (biological process, GO:0045646)
- HSPA9: involved in, ISS

regulation of fat cell apoptotic process (biological process, GO:1904649)
- SPTLC1: involved in, ISS

regulation of flagellated sperm motility (biological process, GO:1901317)
- TEX101: involved in, ISS

regulation of insulin receptor signaling pathway (biological process, GO:0046626)
- RARRES2: involved in, ISS

regulation of intracellular pH (biological process, GO:0051453)
- SLC9A1: involved in, ISS

regulation of lamellipodium morphogenesis (biological process, GO:2000392)
- CD44: involved in, ISS

regulation of leukocyte cell-cell adhesion (biological process, GO:1903037)
- FUT9: involved in, ISS

regulation of leukocyte tethering or rolling (biological process, GO:1903236)
- FUT9: involved in, ISS

regulation of lipid catabolic process (biological process, GO:0050994)
- RARRES2: involved in, ISS

regulation of lipid transport (biological process, GO:0032368)
- SAR1B: involved in, ISS

regulation of long-chain fatty acid import into cell (biological process, GO:0140212)
- EPRS1: involved in, ISS

regulation of metaphase plate congression (biological process, GO:0090235)
- MAD1L1: involved in, ISS

regulation of mitochondrion organization (biological process, GO:0010821)
- Pisd: involved in, ISS

regulation of mitotic cell cycle phase transition (biological process, GO:1901990)
- ERCC2: involved in, ISS

regulation of myotube differentiation (biological process, GO:0010830)
- HDAC5: involved in, ISS

regulation of neurogenesis (biological process, GO:0050767)
- FXR1: involved in, ISS

regulation of pH (biological process, GO:0006885)
- SLC9A1: involved in, ISS

regulation of postsynaptic density protein 95 clustering (biological process, GO:1902897)
- Cript: involved in, ISS

regulation of protein catabolic process (biological process, GO:0042176)
- ODC1: involved in, ISS

regulation of sprouting angiogenesis (biological process, GO:1903670)
- GLUL: involved in, ISS

regulation of synaptic transmission, glutamatergic (biological process, GO:0051966)
- FXR1: involved in, ISS

regulation of transcription by RNA polymerase II (biological process, GO:0006357)
- PPARG: involved in, ISS
- SREBF2: involved in, ISS
- SREBF1: involved in, ISS

regulation of viral genome replication (biological process, GO:0045069)
- PPIA: involved in, ISS

release of sequestered calcium ion into cytosol (biological process, GO:0051209)
- DDIT3: involved in, ISS

replication fork reversal (biological process, GO:0071932)
- PARP1: involved in, ISS

response to UV (biological process, GO:0009411)
- CIRBP: involved in, ISS
- ERCC4: involved in, ISS

response to UV-A (biological process, GO:0070141)
- A5A422: involved in, ISS

response to acidic pH (biological process, GO:0010447)
- SLC9A1: involved in, ISS

response to amino acid starvation (biological process, GO:1990928)
- PEX2: involved in, ISS

response to antibiotic (biological process, GO:0046677)
- HSP90AA1: involved in, ISS

response to cold (biological process, GO:0009409)
- Hspa2 (Heat shock-related 70 kDa protein 2): involved in, ISS
- HSPD1: involved in, ISS
- HSP90AA1: involved in, ISS

response to endoplasmic reticulum stress (biological process, GO:0034976)
- DNAJB9: involved in, ISS
- MBTPS1: involved in, IMP PMID:11163209; involved in, IMP PMID:16469704
- FICD: involved in, ISS
- MBTPS2: involved in, IMP PMID:11163209; involved in, IMP PMID:16469704
- DDIT3: involved in, ISS

response to fenofibrate (biological process, GO:1901557)
- ABCB4: involved in, ISS

response to growth hormone (biological process, GO:0060416)
- Igfbp5 (Insulin-like growth factor-binding protein 5): involved in, ISS
- Akt1 (RAC-alpha serine/threonine-protein kinase): involved in, ISS

response to heat (biological process, GO:0009408)
- Hspa2: involved in, ISS
- HSP90AA1: involved in, ISS

response to hypoxia (biological process, GO:0001666)
- Tgfb3: involved in, ISS

response to insulin-like growth factor stimulus (biological process, GO:1990418)
- Akt1: involved in, ISS

response to interferon-alpha (biological process, GO:0035455)
- Bst2: involved in, ISS

response to interferon-beta (biological process, GO:0035456)
- Bst2: involved in, ISS

response to oxidative stress (biological process, GO:0006979)
- ERCC2: involved in, ISS
- ERCC1: involved in, ISS

response to progesterone (biological process, GO:0032570)
- Tgfb3: involved in, ISS

response to starvation (biological process, GO:0042594)
- DDIT3: involved in, ISS

response to type II interferon (biological process, GO:0034341)
- Bst2: involved in, ISS

response to unfolded protein (biological process, GO:0006986)
- DDIT3: involved in, ISS

response to virus (biological process, GO:0009615)
- Bst2: involved in, ISS
- IFIT2: involved in, ISS

response to zinc ion (biological process, GO:0010043)
- LOC100774651: involved in, ISS

retinoic acid receptor signaling pathway (biological process, GO:0048384)
- PPARG: involved in, ISS

retrograde transport, endosome to Golgi (biological process, GO:0042147)
- Washc2: involved in, ISS

rhombomere 3 structural organization (biological process, GO:0021659)
- EGR2: involved in, ISS

rhombomere 5 structural organization (biological process, GO:0021665)
- EGR2: involved in, ISS

ribosomal small subunit biogenesis (biological process, GO:0042274)
- RPS14: involved in, ISS
- RPS13: involved in, ISS

salivary gland morphogenesis (biological process, GO:0007435)
- Tgfb3: involved in, ISS

selenocysteine incorporation (biological process, GO:0001514)
- SARS1: involved in, ISS

seryl-tRNA aminoacylation (biological process, GO:0006434)
- SARS1: involved in, ISS

siRNA processing (biological process, GO:0030422)
- DICER1: involved in, ISS

sialylation (biological process, GO:0097503)
- ST8SIA4: involved in, ISS

single strand break repair (biological process, GO:0000012)
- PARP1: involved in, ISS

sister chromatid cohesion (biological process, GO:0007062)
- RAD51C: involved in, IMP PMID:21996435

skeletal muscle cell differentiation (biological process, GO:0035914)
- EGR2: involved in, ISS

skeletal muscle satellite cell migration (biological process, GO:1902766)
- Rhoc (Rho-related GTP-binding protein RhoC): involved in, ISS
- Rhoa (Transforming protein RhoA): involved in, ISS

sodium ion export across plasma membrane (biological process, GO:0036376)
- SLC9A1: involved in, ISS

spermatid development (biological process, GO:0007286)
- FXR1: involved in, ISS

spermine transport (biological process, GO:0000296)
- TAF7: acts upstream of positive effect, IDA PMID:15078871

sphingomyelin biosynthetic process (biological process, GO:0006686)
- SPTLC1: acts upstream of or within, IDA PMID:9405408

spleen development (biological process, GO:0048536)
- Fadd: involved in, ISS

tRNA wobble base 5-methoxycarbonylmethyl-2-thiouridinylation (biological process, GO:0002926)
- DPH3: involved in, ISS

thymidine metabolic process (biological process, GO:0046104)
- TK1: involved in, ISS

thymus development (biological process, GO:0048538)
- Fadd: involved in, ISS

toll-like receptor 4 signaling pathway (biological process, GO:0034142)
- LY96: involved in, ISS

toxic metabolite repair (biological process, GO:0110052)
- ADK: involved in, ISS

transcription by RNA polymerase II (biological process, GO:0006366)
- ERCC2: involved in, ISS
- POLR2A: involved in, ISS
- POLR2F: involved in, ISS

transcription initiation at RNA polymerase II promoter (biological process, GO:0006367)
- ERCC2: involved in, ISS

transcription-coupled nucleotide-excision repair (biological process, GO:0006283)
- ERCC2: involved in, ISS

transducin-mediated opsin signaling pathway (biological process, GO:0141190)
- RHO: involved in, ISS

transferrin transport (biological process, GO:0033572)
- TFRC: involved in, ISS

transforming growth factor beta receptor signaling pathway (biological process, GO:0007179)
- Tgfb3: involved in, ISS

translational elongation (biological process, GO:0006414)
- EEF2: involved in, ISS
- EEF1A1: involved in, ISS

translesion synthesis (biological process, GO:0019985)
- PCNA: involved in, ISS

triglyceride transport (biological process, GO:0034197)
- CETP: involved in, IDA PMID:24293641

vascular associated smooth muscle cell development (biological process, GO:0097084)
- EFEMP2: involved in, ISS

very-low-density lipoprotein particle remodeling (biological process, GO:0034372)
- CETP: involved in, IDA PMID:24293641

wound healing, spreading of cells (biological process, GO:0044319)
- CD44: involved in, ISS
- Rhoc: involved in, ISS
- Rhoa: involved in, ISS

1-alkyl-2-acetylglycerophosphocholine esterase activity (molecular function, GO:0003847)
- PLA2G6: enables, IDA PMID:9079687

11-cis retinal binding (molecular function, GO:0005502)
- RHO: enables, ISS

2-(3-amino-3-carboxypropyl)histidine synthase activity (molecular function, GO:0090560)
- DPH1: enables, ISS
- DPH2: contributes to, ISS

3',5'-cyclic-AMP phosphodiesterase activity (molecular function, GO:0004115)
- PDE1B1: enables, ISS

3',5'-cyclic-GMP phosphodiesterase activity (molecular function, GO:0047555)
- PDE1B1: enables, ISS

3',5'-cyclic-nucleotide phosphodiesterase activity (molecular function, GO:0004114)
- PDE1B1: enables, ISS

3'-phosphoadenosine 5'-phosphosulfate binding (molecular function, GO:0050656)
- HS2ST1: enables, IDA PMID:17227754

4 iron, 4 sulfur cluster binding (molecular function, GO:0051539)
- DPH1: enables, ISS
- DPH2: enables, ISS

4-galactosyl-N-acetylglucosaminide 3-alpha-L-fucosyltransferase activity (molecular function, GO:0017083)
- FUT9: enables, ISS

5'-3' DNA helicase activity (molecular function, GO:0043139)
- ERCC2: enables, EXP PMID:11182546; enables, ISS

5'-3' RNA polymerase activity (molecular function, GO:0034062)
- POLR2A: enables, ISS

5S rRNA binding (molecular function, GO:0008097)
- TST: enables, ISS

A2-type glycerophospholipase activity (molecular function, GO:0004623)
- PLA2G6: enables, IDA PMID:9079687

ABC-type xenobiotic transporter activity (molecular function, GO:0008559)
- ABCB1: enables, ISS

AMPylase activity (molecular function, GO:0070733)
- FICD: enables, IDA PMID:27918543; enables, IDA PMID:26673894; enables, EXP PMID:29064368

ATP binding (molecular function, GO:0005524)
- PGK1: enables, ISS
- FICD: enables, ISS
- HSPA5: enables, NAS PMID:12665508
- PRKACB: enables, ISS
- HSP90AA1: enables, ISS

ATP hydrolysis activity (molecular function, GO:0016887)
- RAD51: enables, ISS
- HSPA8: enables, ISS
- HSPA5: enables, IDA PMID:29198525; enables, EXP PMID:30710085
- TCP1: enables, ISS
- PEX1: enables, ISS
- ACTB: enables, ISS
- HSP90AA1: enables, ISS
- PEX6: enables, ISS
- HSPA9: enables, ISS

ATP-dependent DNA/DNA annealing activity (molecular function, GO:0036310)
- TP53: enables, ISS

ATP-dependent protein disaggregase activity (molecular function, GO:0140545)
- NSF: enables, IDA (part of SNARE complex disassembly) PMID:23836889

ATP:ADP adenylyltransferase activity (molecular function, GO:0003877)
- KARS1: enables, ISS

ATPase-coupled intramembrane lipid carrier activity (molecular function, GO:0140326)
- ABCB4: enables, ISS
- ABCB1: enables, ISS

ATPase-coupled transmembrane transporter activity (molecular function, GO:0042626)
- ABCB4: enables, ISS

CDP-diacylglycerol-glycerol-3-phosphate 3-phosphatidyltransferase activity (molecular function, GO:0008444)
- PGS1: enables, IDA PMID:9880566; enables, IDA PMID:11171073

CMP-N-acetylneuraminate monooxygenase activity (molecular function, GO:0030338)
- CMAH (Cytidine monophosphate-N-acetylneuraminic acid hydroxylase): enables, EXP PMID:12880951

CMP-N-acetylneuraminate transmembrane transporter activity (molecular function, GO:0005456)
- SLC35A1: enables, IDA PMID:9310377; enables, ISS

CTP synthase activity (molecular function, GO:0003883)
- CTPS1: enables, ISS

D-amino-acid oxidase activity (molecular function, GO:0003884)
- DAO: enables, ISS

DNA binding (molecular function, GO:0003677)
- TOP1: enables, ISS
- ERCC1: contributes to, ISS
- SRRT: enables, ISS
- ERCC4: contributes to, ISS
- TP53: enables, ISS
- DDIT3: enables, ISS
- SREBF1: enables, ISS
- Apex1: enables, ISS

DNA binding, bending (molecular function, GO:0008301)
- Hmgb3: enables, ISS
- TOP2A: enables, ISS

DNA endonuclease activity (molecular function, GO:0004520)
- ERCC4: contributes to, ISS

DNA replication origin binding (molecular function, GO:0003688)
- ORC4: enables, ISS

DNA strand exchange activity (molecular function, GO:0000150)
- RAD51: enables, ISS

DNA topoisomerase type I (single strand cut, ATP-independent) activity (molecular function, GO:0003917)
- TOP1: enables, ISS

DNA topoisomerase type II (double strand cut, ATP-hydrolyzing) activity (molecular function, GO:0003918)
- TOP2A: enables, ISS

DNA-binding transcription factor activity (molecular function, GO:0003700)
- EGR2: enables, ISS
- DDIT3: enables, ISS
- PPARG: enables, ISS

DNA-binding transcription factor activity, RNA polymerase II-specific (molecular function, GO:0000981)
- EGR2: enables, ISS
- TP53: enables, ISS
- SREBF2: enables, ISS
- SREBF1: enables, ISS

DNA-directed RNA polymerase activity (molecular function, GO:0003899)
- POLR2A: enables, ISS

E-box binding (molecular function, GO:0070888)
- PPARG: enables, ISS

FAD transmembrane transporter activity (molecular function, GO:0015230)
- SLC25A32: enables, ISS

G protein activity (molecular function, GO:0003925)
- SAR1B: enables, ISS

G protein-coupled photoreceptor activity (molecular function, GO:0008020)
- RHO: enables, ISS

G protein-coupled serotonin receptor activity (molecular function, GO:0004993)
- HTR1B: enables, ISS

GDP binding (molecular function, GO:0019003)
- GNAI3: enables, ISS

GDP-L-fucose synthase activity (molecular function, GO:0050577)
- GFUS: enables, ISS

GDP-mannose 4,6-dehydratase activity (molecular function, GO:0008446)
- GMDS: enables, ISS

GPI anchor binding (molecular function, GO:0034235)
- MPPE1: enables, IDA PMID:19837036

GPI-mannose ethanolamine phosphate phosphodiesterase activity (molecular function, GO:0062050)
- MPPE1: enables, IDA PMID:19837036

GTP binding (molecular function, GO:0005525)
- TUBA1B: enables, ISS

GTPase activity (molecular function, GO:0003924)
- GNAI3: enables, ISS
- EEF2: enables, ISS
- TUBA1C (Tubulin alpha-1C chain): enables, ISS
- EEF1A1: enables, ISS
- SAR1B: enables, EXP PMID:11739406
- TUBA1B: enables, ISS

Hsp70 protein binding (molecular function, GO:0030544)
- DNAJB9: enables, IPI with UniProtKB:G3I8R9 PMID:29198525
- FICD: enables, IPI with UniProtKB:G3I8R9 PMID:27918543; enables, IPI with UniProtKB:G3I8R9 PMID:26673894

IMP dehydrogenase activity (molecular function, GO:0003938)
- IMPDH2: enables, ISS
